Organism: Caenorhabditis elegans
Source: TransmiR v3, ChIP-seq

Level 1: binding at a predicted promoter (37):
- cel-mir-8195
- cel-mir-1828
- cel-let-7
- cel-mir-4932
- cel-mir-8206
- cel-mir-58c
- cel-mir-4930
- cel-mir-8194
- cel-mir-4935
- cel-mir-51
- cel-mir-4937
- cel-mir-8187
- cel-mir-8201
- cel-mir-58b
- cel-mir-5593-2
- cel-mir-74
- cel-mir-239a
- cel-mir-5547
- cel-mir-1832b
- cel-mir-2221
- cel-mir-72
- cel-mir-249
- cel-mir-243
- cel-mir-34
- cel-mir-53
- cel-mir-82
- cel-mir-73
- cel-mir-81
- cel-mir-8193
- cel-mir-1830
- cel-mir-8196b
- cel-mir-8200
- cel-mir-356a
- cel-mir-52
- cel-mir-794
- cel-mir-84
- cel-mir-78

Level 2: binding at a promoter supported by high-throughput data (14):
- cel-mir-36
- cel-mir-41
- cel-mir-35
- cel-mir-40
- cel-mir-37
- cel-mir-66
- cel-mir-38
- cel-mir-39
- cel-mir-64
- cel-mir-229
- cel-mir-56
- cel-mir-65
- cel-mir-54
- cel-mir-55

Transcription factor: met-2 (Histone-lysine N-methyltransferase met-2)
